Organism: Mus musculus
Source: miEAA, GO Annotations indirect mature

microRNAs (16):
mmu-miR-1187, mmu-miR-1198-5p, mmu-miR-297a-5p, mmu-miR-297b-5p, mmu-miR-297c-5p, mmu-miR-324-3p, mmu-miR-340-5p, mmu-miR-425-5p, mmu-miR-466a-5p, mmu-miR-466d-5p, mmu-miR-466e-5p, mmu-miR-466i-5p, mmu-miR-466k, mmu-miR-466l-5p, mmu-miR-466p-5p, mmu-miR-511-3p

microRNA set: protein localization to basolateral plasma membrane (GO:1903361)
